# ZNF621 (zinc finger protein 621)

Organism: Homo sapiens
Source: ChEA3 tissue library, all tissues
Content: genes co-expressed with the factor in samples of this tissue

Co-expressed genes (300):
INTU FRK RPAP2 TIGD1 FAM228B CFAP69 CLN5 CCDC122 FAM241A MIPOL1 NOPCHAP1 HTN1 CCDC125 KIAA1328 ADAMTSL3 ZNF37A ASB3 TMEM212 WTIP KCNV1 XRCC2 B4GALNT2 CCDC169 APOL4 CYB5R5
AP002962.1 ASPA ZC3H11D FBXO15 ODF2L SHISA9 AL023806.1 FSIP2 SPATA6L TEX9 ERVW-1 BLOC1S6 ZNF471 NXNL2 ACOT11 ASTN2 OLA1P3 AKR1B15 ZNF445 RP11-455G16.1 SFT2D2 DYNAP ATP9B TPH2 HELB
NEDD4 MORC4 PCDHA4 WDPCP TMEM45A MTRFR AC008072.1 MCF2L2 SRD5A1 MPV17L TMEM182 IGFL4 POU5F2 ZNF670-ZNF695 DDHD1 ADAM32 CCDC30 FTO REXO1L1P KCNE4 SPTLC3 RP11-153M7.3 CYB5R4 EFCAB3 ZNF431
RP11-10O17.1 STK33 CYSLTR1 MBD5 SULT1B1 KYNU TCAF2 MDM4 GSTO2 ZNF37BP ALG11 ZNF519 LHFPL5 SZT2 TOGARAM2 LINC02898 ATP10B PGBD2 MYORG ZSCAN30 ZBTB37 POTEC ATXN3 PPP5D1P FGF13
EPPIN TTC7B RP11-307A17.2 POLR2J3 FOXL2NB USP8 RASEF AP4S1 DNAJC10 ZNF480 MYLK3 RP5-1063M23.3 TMC2 ARHGAP28 RP11-124L9.2 INO80C MMS22L RBM28 RP11-453N18.1 RP11-646I6.3 SLFN12L PCDHGA8 RP11-536C10.3 ZNF280D RP11-484L7.2
KIR3DX1 PDE6A UNC80 CFAP54 HNRNPA1P54 SLC14A2 FCRL5 RP11-386I23.1 EYS ABCA9 FAM47E USP49 EFCAB6 VPS13B PUS7L REV3L CSPG4P12 ZNF793 CCDC144A TCTN1 EFHC1 REL LDHAL6CP TEX35 ZDHHC15
HYKK AGO3 GOLGA2P5 GALR1 GABPB2 SLC35E3 HTRA4 KMT2A GK5 SULT1C5P GNRHR2 ZBTB8B DMAC2L LRIG2 SMAD2 TTC34 RP5-1000K24.2 PKD1L2 CDKL5 ALPK1 GPR137C TCF23 RGPD5 ZNF780A WHAMMP3
HLA-L ZNF891 C4BPB CTD-2554C21.2 ANKLE1 PDE12 C4orf36 CAPS2 ARL17A PGM5P2 SCART1 ARID1B RANBP17 STARD9 ZNF667 SMG1 RP11-749H20.3 ZNF8 ORC4 ZNF26 TFPI HSD17B2 GRAMD4P3 TOR1AIP2 CA5B
ZNF587 RILPL1 C2orf92 SFXN2 CPLANE1 N4BP2L2 TRAPPC3L RAD51D PDP2 GLIPR1L2 TAF8 KIAA2012 ZNF264 EML6 FAM221A SCAND2P CMSS1 CATSPER2 CEP43 CCDC144BP OPRD1 RP11-568K15.1 ANKRD36BP2 ABCC9 OPHN1
LINC00680 LCLAT1 SHC4 C12orf76 EFCAB12 NFX1 SLC27A5 FNTA ALG10B RGSL1 HLA-DQA1 HINFP RP1-76C18.1 SHPRH ZNF451 C2orf81 BMS1P1 AL354822.1 PCNX4 RPS6KA5 CECR7 RP11-47I22.4 UGGT2 CFLAR RP11-111M22.2
HTN3 TSLIG3C CYP3A5 ZNF382 KPNA5 KCNC4 FER NPAP1 C2CD3 EPB41L4A RP11-9J18.1 ZNF675 UTS2B PCSK5 DOCK7 LRRC57 TRIM73 RP11-1023L17.1 WFDC1 PEAK1 FBXO48 KLF8 TCEANC2 KLRD1 SLC22A25
OR11A1 PIAS2 FAM227A CFL1P1 TMEM213 ZNF814 PATE4 ZNF713 ANKRD36 BAZ2B CNTNAP3B TMEM106B INTS2 CA5A GTF2IP7 ATP5F1AP10 MAGI2 SBF2 ANKRD20A19P ZNF442 RPP14 NKTR PRDM7 YWHAQP5 RDH16
